Organism: Mus musculus
Source: miEAA, miRPathDB GO Biological process mature

microRNAs (1):
- mmu-miR-3964

microRNA set: regulation of regulated secretory pathway
